Organism: Homo sapiens
Source: Harmonizome dataset GO Molecular Function Annotations 2023
Set type: molecular function
Association: gene-molecular function associations from curated gene annotations
Measurement: association by literature curation

Genes (7):
- AQP1 (aquaporin 1 (Colton blood group))
- CNGA1 (cyclic nucleotide gated channel subunit alpha 1)
- CNGA2 (cyclic nucleotide gated channel subunit alpha 2)
- CNGA3 (cyclic nucleotide gated channel subunit alpha 3)
- CNGA4 (cyclic nucleotide gated channel subunit alpha 4)
- CNGB1 (cyclic nucleotide gated channel subunit beta 1)
- CNGB3 (cyclic nucleotide gated channel subunit beta 3)

Gene set: intracellular cGMP-activated cation channel activity
Catalysis of the transmembrane transfer of a cation by a channel that opens when intracellular cGMP has been bound by the channel complex or one of its constituent parts. (Gene Ontology, GO_0005223)
Link: http://amigo.geneontology.org/amigo/term/GO:0005223
